Organism: Homo sapiens
Source: DGIdb

Targets (5):
- GRM7 (glutamate metabotropic receptor 7): agonist; GuideToPharmacology
- GRM3 (glutamate metabotropic receptor 3): agonist; GuideToPharmacology
- GRM2 (glutamate metabotropic receptor 2): agonist; GuideToPharmacology
- GRM8 (glutamate metabotropic receptor 8): agonist; GuideToPharmacology
- GRM6 (glutamate metabotropic receptor 6): agonist; GuideToPharmacology

Compound: (1S,3R)-ACPD
